Organism: Xenopus laevis
Source: Xenbase phenotype annotations

Genes whose perturbation gives this phenotype (2):
- lbx1.S (ladybird homeobox 1 S homeolog): mRNA injection PMID:16339190
- lbx1.L (ladybird homeobox 1 L homeolog): mRNA injection PMID:16339190

Phenotype: increased size of the trunk somite
An increase in the size of the trunk somite.
Identifier: XPO:0103394
Synonyms: enlarged trunk somite
